microRNA set: PLCD3
Species: Homo sapiens
Database: miEAA, NPInter mature

microRNAs (13):
- hsa-miR-608
- hsa-miR-330-3p
- hsa-miR-4268
- hsa-miR-224-3p
- hsa-miR-4429
- hsa-miR-1184
- hsa-miR-320d
- hsa-miR-320c
- hsa-miR-320b
- hsa-miR-1914-3p
- hsa-miR-382-5p
- hsa-miR-103a-2-5p
- hsa-miR-221-3p
